microRNA set: GAGUGUG
Species: Homo sapiens
Database: miEAA, miRBase Seed family mature

microRNAs (1):
hsa-miR-574-5p
